TCAF1 (Homo sapiens): relations recorded in curated interaction databases

TCAF1 interacts with AAR2 (BioGRID) [PMID 28561026]; APBA3 (BioGRID) [PMID 33961781]; ATXN3 (BioGRID) [PMID 30455355]; BIRC2 (IntAct/BioGRID) [PMID 32296183]; CAMK2A (IntAct/BioGRID) [PMID 32296183]; CCNF (BioGRID) [PMID 36114006]; CD2BP2 (BioGRID) [PMID 28561026]; CEP250 (BioGRID) [PMID 23443559]; CEP70 (IntAct/BioGRID) [PMID 32296183]; CIAPIN1 (BioGRID) [PMID 33961781]; CLEC14A (IntAct/BioGRID) [PMID 28514442, 33961781]; CLUAP1 (BioGRID) [PMID 29615496]; CNKSR1 (IntAct/BioGRID) [PMID 32296183]; COIL (IntAct/BioGRID/HPRD) [PMID 16713569]; COPS5 (BioGRID) [PMID 31950832]; CTAG1A (BioGRID) [PMID 33961781]; CTAG1B (BioGRID) [PMID 33961781]; CTAG2 (BioGRID) [PMID 33961781]; CUL3 (BioGRID) [PMID 35563538]; CYSRT1 (IntAct/BioGRID) [PMID 32296183]; DDX41 (BioGRID) [PMID 33961781]; DISC1 (IntAct/BioGRID) [PMID 32296183]; DNAJA2 (BioGRID) [PMID 33961781]; DNAJB3 (BioGRID) [PMID 33961781]; DVL2 (BioGRID) [PMID 36398662].
TCAF1 interacts with EFEMP2 (IntAct/BioGRID/HPRD) [PMID 16189514]; EFTUD2 (BioGRID) [PMID 28515276]; EGLN3 (BioGRID) [PMID 26972000]; ELOA (BioGRID) [PMID 35831314]; EXOSC5 (BioGRID) [PMID 33961781]; GCG (BioGRID) [PMID 33961781]; GET4 (BioGRID) [PMID 33961781]; GPR182 (BioGRID) [PMID 33961781]; GPRC5C (BioGRID) [PMID 33961781]; H2BC3 (BioGRID) [PMID 27248496]; HDLBP (BioGRID) [PMID 36244648]; HEXIM1 (BioGRID) [PMID 29845934]; HSPA1A (BioGRID) [PMID 32687490]; HSPA1B (BioGRID) [PMID 32687490]; HSPA7 (BioGRID) [PMID 32687490]; HSPA8 (BioGRID) [PMID 32687490]; IKZF3 (IntAct/BioGRID) [PMID 21516116, 25416956, 31515488, 32296183]; IKZF4 (IntAct/BioGRID) [PMID 32296183]; KRTAP1-3 (IntAct/BioGRID) [PMID 32296183]; KRTAP10-8 (IntAct/BioGRID) [PMID 32296183]; KRTAP13-2 (IntAct/BioGRID) [PMID 32296183]; KRTAP6-3 (BioGRID) [PMID 32296183]; L3HYPDH (BioGRID) [PMID 33961781]; LAGE3 (BioGRID) [PMID 33961781]; LIG1 (BioGRID) [PMID 35831314].
TCAF1 interacts with LMBR1L (BioGRID) [PMID 31073040]; LRP1 (IntAct/BioGRID) [PMID 28514442]; LRRK2 (IntAct) [PMID 31046837]; LYPD6B (BioGRID) [PMID 33961781]; MAD1L1 (IntAct/BioGRID) [PMID 32296183]; MAP3K2 (IntAct/BioGRID) [PMID 32707033]; MAP4K5 (BioGRID) [PMID 32640226]; MAPK6 (IntAct/BioGRID) [PMID 26972000, 29426014, 32707033]; METTL14 (BioGRID) [PMID 36597993]; MID2 (IntAct/BioGRID) [PMID 21516116, 32296183]; NBPF19 (BioGRID) [PMID 32296183]; NFYA (IntAct/BioGRID) [PMID 21516116, 32296183]; NOTCH2NLA (BioGRID) [PMID 32296183, 33961781]; NOTCH2NLC (IntAct) [PMID 32296183]; NPEPPS (BioGRID) [PMID 35831314]; NSUN5P1 (BioGRID) [PMID 33961781]; NTRK1 (BioGRID) [PMID 25921289]; PEG10 (IntAct/BioGRID) [PMID 28514442, 34467244]; PIH1D1 (BioGRID) [PMID 28515276]; PLEKHA4 (BioGRID) [PMID 31091453]; PPARD (BioGRID) [PMID 33961781]; PPM1F (BioGRID) [PMID 35831314]; PPM1M (BioGRID) [PMID 33961781]; PRDM14 (IntAct/BioGRID) [PMID 32296183]; PRDM6 (IntAct/BioGRID) [PMID 32296183].
TCAF1 interacts with PRKN (BioGRID) [PMID 35256949]; PWP1 (IntAct/BioGRID) [PMID 28514442, 33961781]; RAF1 (IntAct/BioGRID) [PMID 36244648, 37045861]; RBAK (IntAct/BioGRID) [PMID 32296183]; RPA2 (BioGRID) [PMID 33961781]; RPS27A (BioGRID) [PMID 35271311]; RSPH6A (BioGRID) [PMID 33961781]; SCYL3 (IntAct/BioGRID) [PMID 32296183]; SF3B4 (IntAct/BioGRID/HPRD) [PMID 16189514, 21516116, 25416956, 32296183]; SHARPIN (BioGRID) [PMID 33961781]; SIK3 (BioGRID) [PMID 35831314]; SNCA (BioGRID) [PMID 36634849]; SPRY2 (IntAct/BioGRID) [PMID 25416956]; SREK1IP1 (IntAct/BioGRID) [PMID 28514442, 33961781]; TAX1BP1 (IntAct/BioGRID) [PMID 32296183]; TCF3 (IntAct/BioGRID) [PMID 25416956, 32296183]; TFIP11 (IntAct/BioGRID) [PMID 25416956, 32296183]; TGDS (IntAct/BioGRID) [PMID 28514442]; TIPARP (BioGRID) [PMID 35439318]; TNNC2 (BioGRID) [PMID 33961781]; TOLLIP (IntAct/BioGRID) [PMID 21903422]; TP53 (BioGRID) [PMID 32807901]; TRAF2 (IntAct/BioGRID) [PMID 32296183]; TRIM42 (IntAct/BioGRID) [PMID 32296183]; TRIM54 (IntAct/BioGRID) [PMID 32296183].
TCAF1 interacts with TRIM67 (BioGRID) [PMID 36215168]; TRIP6 (IntAct/BioGRID) [PMID 21516116, 25416956]; TXNIP (BioGRID) [PMID 29378950]; UBA2 (BioGRID) [PMID 35831314]; UBA52 (BioGRID) [PMID 35271311]; UBB (BioGRID) [PMID 35271311]; UBC (BioGRID) [PMID 16196087, 28190767, 35271311]; UBQLN2 (BioGRID) [PMID 33277362]; UBXN1 (IntAct/BioGRID) [PMID 26186194, 28514442, 33961781]; USP13 (IntAct/BioGRID) [PMID 19615732]; VIRMA (BioGRID) [PMID 29507755]; WIPI2 (IntAct) [PMID 20562859]; ZNF143 (IntAct/BioGRID) [PMID 32296183]; ZNF24 (IntAct/BioGRID) [PMID 25416956]; ZNF263 (IntAct/BioGRID) [PMID 25416956]; ZNF398 (BioGRID) [PMID 33961781]; ZNF592 (IntAct/BioGRID) [PMID 25416956]; ZRANB1 (BioGRID) [PMID 35944360].